Organism: Candidozyma auris
Source: Gene Ontology annotations
Aspect: biological process
Evidence codes: IEA electronic annotation

Genes annotated directly (2):
- B9J08_000444: acts upstream of or within, IEA
- B9J08_002876: acts upstream of or within, IEA

GO term: ascospore-type prospore-specific spindle pole body remodeling
A spindle pole body (SPB) organization process that takes place during the second meiotic division during ascospore formation and results in the structural reorganization of the SPB; includes the recruitment of sporulation-specific proteins to the outer plaque to form the meiotic outer plaque (MOP).
Identifier: GO:0031322
Synonyms: ascospore-type prospore-specific spindle pole body remodelling; forespore specific spindle pole body remodeling; forespore-specific spindle pole body remodeling; prospore-specific spindle pole body remodeling; sporulation-specific spindle pole body remodeling
Parent terms: is a meiotic cell cycle process; part of microtubule cytoskeleton organization; part of ascospore-type prospore assembly
